# Cycling cells, Striatal

Organism: Mus musculus
Source: singleCellBase
Tissue: Striatal

Markers, PMID 32681824 (1):
- Top2a (topoisomerase (DNA) II alpha)

Papers: Cell Type-Specific Transcriptomics Reveals that Mutant Huntingtin Leads to Mitochondrial RNA Release and Neuronal Innate Immune Activation
